Organism: Homo sapiens
Source: Harmonizome dataset GO Cellular Component Annotations 2015
Set type: cellular component

Genes (271):
ABCA2, ABCA5, ABCB9, ACE, ACP2, ACP5, ADA, ADAM8, ADORA3, ADRB2, AGA, AKR1B10, AMBRA1, ANK3, ANKRD27, ANXA1, ANXA11, AP3M1, AP5M1, AP5S1, APOE, AQP2, ARSA, ARSB, ARSD,
ARSG, ASS1, ATG14, ATG16L1, ATG5, ATP13A2, AZU1, BCL10, BTK, C9orf72, CALCRL, CAT, CD164, CD34, CD74, CHGA, CHID1, CHIT1, CHMP2B, CIT, CLN3, CLN5, CPLX2, CPQ, CRHBP,
CTBS, CTNS, CTSA, CTSB, CTSC, CTSD, CTSF, CTSH, CTSL, CTSO, CTSS, CTSZ, CXCR2, CXCR4, DNASE2, DNASE2B, DOC2A, DPP7, DRAM1, DRAM2, ELAPOR1, EPDR1, FGFR3, FNBP1, FUCA1,
FUCA2, FYCO1, GAA, GABARAP, GABARAPL1, GABARAPL2, GALC, GGH, GIMAP5, GJA1, GLA, GLB1, GLB1L, GLB1L2, GLB1L3, GLMP, GOT1, HAP1, HCK, HLA-DOB, HLA-DRA, HPS1, HPS4, HPSE, HRG,
HTT, HYAL1, HYAL2, HYAL3, IFI30, IL4I1, ILRUN, ITM2C, KCNE1, KCNE2, KCNQ1, KIT, LAMP1, LAMP2, LAMTOR1, LAMTOR4, LAMTOR5, LAPTM5, LAT, LAT2, LDLR, LGMN, LIPA, LRBA, LRP2,
LRRK2, LYN, MAN2B1, MANBA, MAP1LC3A, MAP1LC3B, MAP1LC3C, MARCHF1, MARCHF3, MARCHF8, MILR1, MLC1, MPO, MRGPRX2, MTOR, MYO5A, NAAA, NAGA, NAGLU, NAPSA, NBR1, NCF1, NCF2, NCF4, NEU1,
NEU4, NPC1, NPC2, NPPA, OLFM4, OPTN, OSBPL7, PAX2, PCSK9, PCYOX1, PEBP4, PIK3CD, PIK3CG, PLA2G15, PLA2G3, PLBD1, PLEKHF1, PON2, PPT1, PPT2, PRCP, PRDX6, PRF1, PRSS16, PSAPL1,
RAB12, RAB14, RAB23, RAB24, RAB27A, RAB29, RAB7A, RAB7B, RAB9A, RAB9B, RALB, RAMP2, RAMP3, RASGRP1, RFFL, RILP, RNASE2, RNASET2, RNF152, RNF19B, RPTOR, RRAGA, RRAGB, RRAGC, RRAGD,
RUBCN, S100A13, SFTPB, SFTPD, SIAE, SLC11A1, SLC11A2, SLC38A9, SMPD1, SNAP23, SNCA, SNX16, SPACA3, SQSTM1, SRC, SRGN, SRPX, STS, STX3, STX4, STX7, STXBP2, SYT7, TBC1D14, TBC1D17,
TBC1D25, TBC1D5, TIAL1, TLR7, TLR9, TMEM150A, TMEM150B, TMEM150C, TMEM192, TMEM59, TMEM9, TMEM97, TNFAIP3, TOM1L1, TP53INP1, TP53INP2, TPP1, TRIP10, TTC3, TYR, ULK1, UNC13D, UNC93B1, USE1, USP13,
USP33, USP4, USP5, USP6, UVRAG, VAMP4, VMA21, VMA22, VPS11, VPS16, VPS18, VPS33B, VPS36, VPS4B, WASHC1, WDFY3, WDR48, WIPI2, YWHAZ, ZFYVE1, ZNRF1

Gene set: vacuole
A closed structure, found only in eukaryotic cells, that is completely surrounded by unit membrane and contains liquid material. Cells contain one or several vacuoles, that may have different functions from each other. Vacuoles have a diverse array of functions. They can act as a storage organelle for nutrients or waste products, as a degradative compartment, as a cost-effective way of increasing cell size, and as a homeostatic regulator controlling both turgor pressure and pH of the cytosol. (Gene Ontology, GO_0005773)
Link: http://amigo.geneontology.org/amigo/term/GO:0005773
